Set: PA(16:0e/18:0)
Species: Homo sapiens
Database: Harmonizome dataset HMDB Metabolites of Enzymes
Link: http://www.hmdb.ca/metabolites/HMDB11145
Set type: metabolite
Association: protein-metabolite associations by manual literature curation
Measurement: association by literature curation

Genes (48):
ACAP1 ACAP2 AGAP1 AGAP2 AGK AGPAT1 AGPAT2 AGPAT3 AGPAT4 AGPAT5 ATP10A ATP10B ATP10D ATP11A ATP11B ATP11C ATP8A1 ATP8A2 ATP8B1 ATP8B2 ATP8B3 ATP8B4 ATP9A DDHD1 DDHD2
DGKG DGKH DGKK LCLAT1 LIPH LIPI MOGAT2 NAPEPLD OSBPL1A OSBPL2 PDE4D PLCD3 PLPP1 PLPP2 PLPP3 PLPP4 PLPP5 PLPP6 PLPP7 PLPPR4 PLPPR5 PLTP RAB11FIP2
